Organism: Homo sapiens
Source: Harmonizome dataset GO Biological Process Annotations 2015
Set type: biological process

Genes (11):
CNOT12 DKC1 MRE11 PINX1 POT1 RAD50 RFC1 TERF1 TERF2 TERF2IP TERT

Gene set: telomere maintenance via telomerase
The maintenance of proper telomeric length by the addition of telomeric repeats by telomerase. (Gene Ontology, GO_0007004)
Link: http://amigo.geneontology.org/amigo/term/GO:0007004
